D-dopachrome decarboxylase activity
Xenopus tropicalis, Gene Ontology annotations

Catalysis of the reaction: D-dopachrome + H+ = 5,6-dihydroxyindole + CO2.

Identifier: GO:0033981
Synonyms: dopachrome decarboxylase activity
Parent terms: is a carboxy-lyase activity
Aspect: molecular function
Evidence codes: IEA electronic annotation; ISS sequence or structural similarity

Genes annotated directly (1):
- ddt (D-dopachrome tautomerase): enables, IEA; ISS
